Organism: Homo sapiens
Source: Orphanet rare diseases and associated genes

Associated genes (2):
- COL4A3 (collagen type IV alpha 3 chain): disease-causing germline mutation(s), PMID:20301386
- COL4A4 (collagen type IV alpha 4 chain): disease-causing germline mutation(s), PMID:9269635 PMID:20301386 PMID:15086897

Disease: Autosomal dominant Alport syndrome
Identifier: ORPHA:88918
Parent terms: is a Alport syndrome
